SGK1 (Homo sapiens): relations recorded in MSigDB transcription factor motif sets

SGK1 has its expression controlled by AHR; AR; ARNT; ATF4; BACH1; BACH2; BPTF; ETS2; FOXA1; FOXD3; FOXI1; FOXJ1; FOXO4; HNF4A; IRF1; JUN; MYC; NR1H3; OR5I1; RUNX2; RXRB; SP1; SRF; STAT4; STAT6.
SGK1 has its expression controlled by VDR.